Organism: Homo sapiens
Source: Harmonizome dataset HPA Tissue Protein Expression Profiles (part 2 of 2)
Set type: tissue
Association: protein-tissue associations by differential expression of protein across tissues
Measurement: protein expression by immunohistochemistry

Low expression, continued:
NRIP3 JKAMP YWHAB ATP5F1B TMEM63C IFI6 IL17RD NAA10 AMDHD1 CLN5 PXN GLIS1 ROGDI AP2A1 TSGA10 LAMP1 CETN2 MORC2 RPL35 CRTC3 RPL10L ATP8A1 CTSD SLC39A3 ZSWIM7
CASC3 SAMD3 APOL2 NMRAL1 ARK2C POC1B HTT C2CD3 AP1G1 MMP25 VMO1 ITGB7 POLA1 SAMHD1 ZNF341 PPP6R3 EEF1D RPL41 SIRPB2 YTHDF2 FSD1L GOLPH3L PRSS40A SMOC1 SHMT1
ZBTB14 GALNT10 NHSL3 STXBP5 IL32 KLHL14 MRPS28 SUB1 PSME1 ANKRD33B YBEY PHGDH RAB19 ZNF816 PUM1 EIF2B3 MLF1 SARS1 FOXN1 MIDEAS RAPH1 BCKDK RPL32 SPSB3 TLR5
CHST11 PDXP VCF1 CEP72 CYBRD1 EML4 TFAP4 RNF122 EIF5B PDZK1IP1 JUND SPON2 MMEL1 NECTIN1 PIDD1 MYF5 TMTC1 GADL1 PUF60 CLINT1 DLG1 MCL1 LOC101927733 TCEA1 CTAGE8
MRPL12 RILPL2 MAPRE1 RNF113A LELP1 CDC42EP2 SOD2 SPIB CCDC15 ZNF512B SEC23IP LARP4B IGF2BP3 TMEM245 PIP5K1C RAB9A MIB1 CLK2 DYRK2 RPS14 RNF181 PTPN13 TTC27 SLC25A10 CBLB
AARD PCDH17 LRRC59 HSDL2 RNF150 VRTN ELF1 EIF3CL CAPN10 OGFR HPRT1 STX6 VPS13A TBCK ZNF804A RPS10 PLA2G6 TRAPPC14 MROH1 TMCC3 DHRS7C AQP11 HSD17B12 ZNF614 LHPP
FAM174B SRP68 TGM6 ITM2A GCSAML OGT DCAF4 RPS16 TUBB1 NUTF2 KIF13B EIF3M BAIAP2 TMEFF2 EIF3C SETD3 CCDC85B P4HTM LRRN4CL GTF2H5 RPGR SMAD4 NIPSNAP3A DDX59 SAFB
CYP20A1 C11orf96 FILIP1L PPIB ELMO3 KHDC4 ERP29 TBATA CFAP107 GPX1 RACK1 KRT40 LMNTD1 TUBA1C ERLIN1 ABHD1 DDX18 PYGO2 SH2B2 LTBP4 UBE4B PML WDR87 ERMARD PAQR7
PPFIA1 IGSF9 SSR4 IGLL5 HNRNPUL1 TXNRD2 TAC1 RFC2 RBBP4 XPNPEP3 PLCXD1 GRIN1 ZNF669 TCN1 RPS7 SKIC2 ZMYM3 AKT2 ERO1A STRN PLAAT3 PLAAT2 PGAP6 MIR224 SEC61B
KCNJ12 BAX PTPA IRX1 EOGT MED31 GSTO2 FXYD3 TRAP1 KCND3 CPNE5 PPIH ATP6V1B2 DDC ALG13 EZR OSGEPL1 HACD3 ATL1 PKHD1L1 TLCD1 BCL9 MCOLN2 TPD52L2 FHIP2A
C1orf50 SSR3 GPR142 RFNG HINT1 CENPB TMOD3 SCAMP4 MRPL11 G6PD NIPSNAP3B PGD RNF103 TEP1 CKAP2 C16orf89 ATP5PO LRRC8D PITX3 TOP1 CDHR4 SETBP1 ABRAXAS2 GOLIM4 PLA1A
EBAG9 HIP1R TANGO2 STK24 C7 GNL3 ZNF347 MOS CBR1 BCLAF3 MKLN1 C9orf78 PKM PLD2 STX12 H2AP GPR45 PPIE SMU1 NMNAT1 MTHFD1 HNRNPDL LOC102724007 PABIR1 TRPM1
TDRD10 ABLIM3 PEX6 M1AP SLC35B4 CCN2 TARS1 ATG3 CIROZ PITPNM2 WDR90 RLN3 ZNF24 IDI1 SHTN1 RPL39L DCTN2 CLCC1 PELI3 CCK ENPP2 WASHC2C WASHC2A ZNF766 MNAT1
SLC39A7 SNX9 STARD5 RAD54B ELOF1 GOLGA5 ADH5 COG5 NCK1 PPP1R13L GNAL FRK ARK2N BLOC1S5 GFOD1 PABPC3 TUBB2B S100Z PRODH2 WDR12 RPL23 NREP CTAGE15 NDUFS4 LOC102725415
KATNAL1 RGS4 BDKRB1 VTI1A SYNJ2 PQBP1 PRP4K COL18A1 JPT2 PAXX CD2AP DNAJA1 ARAP1 MYOF MLH1 UNC13C DELE1 RMDN3 CIBAR1 INF2 NUP58 NAA60 CNDP2 TUBB6 TUBB3
FAR2 EIF5 S100A10 ATE1 PDIA4 LINC02693 YWHAZ MPST DNAJC17 EIF3J PCDHB7 ZNF665 NDST1 GRIPAP1 IL12RB2 MRPL22 STK38L VPS16 ZCCHC2 KCMF1 DNAH8 AMN VPS37B SYNDIG1L ZNF329
HSD17B8 MEGF6 MRPL28 TSNAXIP1 CPD EDC4 MPG CHD1 NXF5 PEX14 PIK3R3 PLCL1 ASPH SOWAHB EXOSC8 BRD10 GOLGB1 TOM1L1 MCCC1 SHKBP1 LOC101060817 PPP1R3F MRPS35 ARL8A ZCCHC9
IQCB1 MANF CD2BP2 CYP1A1 GOLGA3 RPL19 PTGES3 CTAGE6 UTS2 ERO1B MRPL54 NXNL2 WDR18 EIF4ENIF1 F11R HOXA5 DLGAP1 WDR13 QRSL1 ASPNAT BORCS6 CHCHD6 TFRC FLOT2 ARSF
CENPF FEN1 BANF2 CERS4 ZNF260 SNX17 HMCES GPR180 FEM1C NLRP4 SOCS2 PLBD2 PRMT6 C16orf86 SLC9A7 CAP1 MAP7 DSTYK EIF2S2 ARL8B CHRDL2 ATP8B4 EFNA5 NAGA YWHAE
AGFG1 LOC100240735 PTPRF SEC24D STRAP RPP40 CAPRIN1 MRPS30 DLD RPS25 JPH3 METTL8 SPDYC CLEC16A UMODL1-AS1 NOL8 RPL34 UBE2I HAUS8 ZNF844 RBBP8 CHRNB1 VWCE TUBA8 DIDO1
TKT ZFHX2 ZNF615 DYRK4 IFT20 SCIMP TPST1 USP37 TESMIN ACOT6 MOGAT2 DDX3Y CDK16 STAT6 FASN AUP1 HAUS5 MAGT1 TUSC3 PTPN1 EMP2 P4HB CKMT1A CKMT1B PPP1R21
GGA2 MAST1 SNRK CASP4 ABHD14A OXNAD1 AKAP11 RHOH HDDC2 PACS2 TM9SF3 POLR3A ERLIN2 SDHAF4 ALG1 FAM110B NELFE DRAXIN LMNTD2 NDP MFSD2A P2RX7 GMFG GMFB LRRFIP1
CHPF PLXDC1 ELP4 FNDC11 TICAM2 TMED7-TICAM2 TMPRSS11B CDH5 AUTS2 MIR3654 RPL7 STRC CASS4 ALG8 CDC16 ZC3H18 MMRN2 CECR2 SCPEP1 GNPTAB PXDNL ZCCHC4 PACS1 PPP5C GMPR2
ADGRL3 POLR2I URM1 GRXCR1 BCL7A CNIH4 OR6P1 IPO4 ZNF18 SPTY2D1 C5orf52 ZNF484 TYW5 IKBKB HIF1A TRPT1 MRI1 HMGA1 SCO2 PACSIN2 CEP89 DAD1 C1QTNF7 HSD17B10 RPS6KA6
NPHP1 MYDGF LSS RPS6 MARK3 BBS5 ADAM22 SOWAHC IER3 WWTR1 TMEM165 FOXD4 FOXD4L4 FOXD4L5 FOXD4L1 FOXD4L3 SHLD2 ANXA2 EIF4G2 EP400 HTR4 ARL3 SEMA6A TTC19 PPIA
DAND5 PC MCFD2 BCAT2 IFTAP SPAG16 HSD17B6 NR5A2 SNX12 CERKL ENPP4 DOCK1 ZNF420 AP1S1 PDGFA AIRE BRWD3 SETD4 KLB ARMC6 C6orf58 VARS1 NRF1 SLC12A2 APPL1
SIM2 ITGAV LINC02694 ANXA9 CD1B CELSR3 RAB5A LAD1 TPD52L3 TRIM25 PPIL4 TRIM50 STAC2 SNRNP200 NOAZFP CALM3 EIF4G3 PROCA1 SNORD21 DDB2 PTEN MB21D2 USP24 TFEC SNX5
PNP NUP50 SCN2B DVL1 SUCLG2 PAFAH2 B4GALT6 KBTBD7 PAICS RSRC2 MORN4 TSFM INKA2 GORASP1 STOML2 TAF8 C15orf62 FKBP10 ZNF83 ZNF776 NOVA1 SSR1 PDXK CRYL1 CEACAM21
PAX3 MRPL21 PHB1 VPS26C RPL26L1 ST3GAL3 CLK1 MRPL58 FMC1-LUC7L2 EYA2 COX6A1 ZNF593 MRPS34 HECTD4 TDRD9 HDDC3 LDOC1 SPATA6 CCZ1 ESYT1 FGR FOXC1 NACC1 MYO5B THSD4
ZNF695 TTC23 GREB1 KDM5B BEX2 BEX1 ADAMTS14 SERINC4 IL1RAPL1 YIPF3 GPR3 IPO5 LACTB2 CHMP2A DCDC2C SDR39U1 HTRA2 ZDHHC24 TTLL12 TRIM47 ZMYND10 OR7C2 PPA1 ESAM ANKRD55
NKAPD1 NIBAN2 RNPEP MGMT DENND4C PPARD YIPF7 CORO1B FAM110D MINPP1 YBX1 TESPA1 MED10 ARFGAP2 ENAH CAPN5 ZFP14 TNFSF10 STK32A NAMPT CCDC69 ROCK1 SIGLECL1 U2AF2 PTK7
KLF6 MAP3K12 B3GNT9 LAPTM5 NUDT6 RHBDD3 ATP6V1E1 CHPT1 NF2 MRPS31 R3HDM2 PLEKHF2 GABPA GIGYF2 BDH1 PSMB8 GATAD2A FKBP4 LYG1 MAP3K21 ARPC2 SLX4 DACH2 SPINDOC DHCR7
TRAPPC3 VGLL4 XIAP IRF3 EIF2B4 WAC SELENOS LOC728763 IMPDH1 HPS3 DEFB131A SYPL1 VIT SRARP RPP14 CTSA ZNF181 RPN2 FCMR AHCY ZNF157 ZBTB9 LUC7L3 MFF TOM1L2
KCNJ5-AS1 ZNF200 STK11IP EXOC6B ZBTB35 SYT8 TCERG1 SCNN1B LOC100506127 IMMP1LP2 DDX6 SCUBE1 REM1 PSMB4 CDH12 DIAPH2 GOLM2 TUBA1B PKP4 MON1B PTDSS2 PDE11A RIMS4 RNF167 SLCO4C1
LOC102725420 TMEM41B ENTPD5 MVB12A PGAM1 PGAM4 SLC22A17 ANKRD34B LRRN2 CLEC1A FAM222B NCAPG ZNF426 SMARCC1 ACAT2 BCAS3 ERN2 PTCHD1 CALHM2 GNB4 PAF1 EEF2 ABI1 FAHD1 PTBP1
KANSL3 MIS18BP1 REL COL1A1 HEBP1 ACTR1A CDKL2 GPAT3 ABHD10 LOC100506403 CRHR2 RRBP1 ZNF770 C6orf52 RBMS1 PARVG UBE2L6 AP2A2 RPS12 STAT5B TIMM8A NLN DIS3L OLIG3 RUVBL1
IPO13 PFKFB3 RELL1 AWAT2 ATP2A3 PRKACB CCDC166 TOMM22 CTSV TPCN2 RGS22 PGP UNC5CL EXOSC3 IFNAR1 HDAC5 DRC10 MAPKAP1 PIH1D1 TUBB2A TIMM9 HLA-B MAP6D1 UNC5D THNSL1
ELOVL3 RABEP2 MAMDC2 MAN2C1 FH CEP85 DEDD2 NKX2-8 ATP2B4 USP44 BDH2 C2CD2 CTNNA1 FXN MBD5 ZNF70 KLF7 ZKSCAN1 ALDH6A1 STX11 HGF PKN1 S100A11 FMO4 CDK5RAP3
MIS12 ZNF860 IQGAP2 NKAIN1 IARS2 FTL CASP10 HMGN5 LRRTM3 HINT2 COG7 COQ10B PLA2G4A C5orf47 ARHGAP26 LYPD2 SH3D19 CCNP RAB1A VAV2 TMEM131 EPHB4 TCP10L2 ANKS1A ATXN10
UHRF2 THUMPD2 AARSD1 CYB5B ACTR2 INSYN2B FHOD3 NTMT1 TSNAX FRMD7 LRRC46 ACSL4 C1QBP ZBED2 SLC26A10P DNAH17 NADK TRPC4AP TSC22D2 UBFD1 CNTNAP1 PRRC2A PDCD11 SLC35B3 GPR27
NANS DDX3X B4GALT1 ATP1A4 SNX1 ABCB5 VWA1 SMARCC2 FBXO7 SMAP1 POMP ECE1 SGPL1 SCYL3 ARF6 CHRNB3 FBXO38 ARL6IP5 AADACL4 DNM2 LTA4H EMC3 TMEM141 RRP8 ACIN1
GARIN2 GSPT1 LOC102723452 IFI30 WDR35 CKS2 PSMB9 DOCK8 SAAL1 P4HA2 ATRN PDLIM1 FAM169BP U2AF1L4 GPR101 DMRTA1 IL23A STMN1 SPATA33 ACAP1 TXNL1 NXT2 TRADD METTL25B MRPL30
PHF10 CD9 AURKAIP1 LRIT2 MARCKSL1 KARS1 MELTF C6orf15 PLEK2 LAPTM4A PTPRK UBA7 SPCS3 TSHZ1 FMNL2 RNF215 MYBL2 SPNS1 ARLN GSK3A SENP2 UBALD1 EIF4E SELENOH ANXA5
HARS2 C18orf32 LGI3 KCTD18 RBBP8NL ELF4 BLNK SH3PXD2B ARL17B ARL17A EPRS1 MLLT3 ZNF227 ERGIC3 EXD1 PBX3 TUFM DMRTA2 TNPO2 DCHS1 ARFGEF3 PCMTD1 SGSM2 TEKT4 DERL1
CYSLTR2 EIF2B5 EXD3 BRAF PCCB PPFIBP2 FOXQ1 DNAJC16 EEF1AKMT1 MDH2 DMBX1 CKS1B PRSS36 SEC24C APOE FAM120B TRNT1 EIF3D STKLD1 LRRCC1 FAU ELOVL1 RDH13 PNPLA5 CORO2B
ZNF598 SNAP23 CHEK2 SKOR2 KCNMB2 CDK14 CTIF IZUMO2 P2RY10 STT3A CLIC4 TMEM121 GPLD1 ACOX1 THUMPD1 MTERF1 PTGFRN STRN3 ME2 ISX DARS1 WIPF2 PPP2R5C NCKAP1 MAGEE2
RET MRPL57 LLGL2 CTSC GART SNX33 PDE8A CCDC190 ITGBL1 SLITRK4 MYO5A ANAPC2 ZMIZ2 LAMB3 LRRC14 RTN4IP1 SPATS2L TRIM5 NPC1 MYO1E MORF4L2 RPS17 MALRD1 FETUB TRARG1
LOC102724038 MOB4 IQGAP1 AKR1A1 AHCTF1 CLEC4D GPC4 TFG HOXC10 AP2B1 AP2M1 MINK1 KCTD19 RTCA ARL10 TSTD1 ATP11AUN VTI1B MOB2 SCHIP1 CD74 KCNJ10 TRAF3IP3 RPS6KA1 CERT1
GDF6 SLC35E2A SRCAP BEND6 EIF2AK2 ARID5A MIMS2 KPNB1 RBFA SLC6A5 ZNF778 CASP16P MAGOH SEPTIN2 SOAT2 SH3BP1 KBTBD4 PSMA5 PIK3CA DUT PPP2R5B MMP11 KCNJ5 NALCN CUL2
TIMELESS PJA2 ACTR3 TMEM64 RGS18 JAK2 SH2D4A UBR2 CDYL2 CSF3 CCT6B DDI2 SACK1H FRMD8 DSG2 CCR6 MKKS MIF CHLSN KCTD7 LOC101930363 SRSF6 C12orf57 CHIA JADE1
PES1 LOC102724045 OPA1 MVP CFAP96 REEP6 NLE1 ZFP30 CDC25C ALDH1B1 KRTAP19-4 OR13C3 ZDHHC17 ASIC2 GPX3 RPL4 CCDC86 YIPF6 SPIRE2 LAP3 PABPN1L COMMD10 SELENON MRPL36 UBE2G2
ANXA4 WDR47 B3GNT5 NME1-NME2 CAPZA2 SHC2 POLD2 MAGOHB MEPCE ABAT SDR9C7 DECR1 USP9X SPATA2 RTL3 CCT2 CASP9 ZNF436 UBL7 RALGAPA1 TOM1 VEZF1 GDAP2 EDF1 TIMM50
MAS1L GNG5 LPGAT1 OBP2A CHAF1A RFK HUWE1 BEGAIN ALOX5 TSPYL4 FMC1 CNOT3 CASP12 GINS1 FAM24A FAM24B DYNLT3 NDRG3 CDH3 SLCO4A1 KRTAP22-2 TGIF1 NAPEPLD ABHD8 CCDC88B
CCDC117 HDHD3 SRSF5 ARHGAP40 NHLRC3 OPTN FZD4 ZDHHC18 ECI1 IL10 VKORC1 ARSA LGR5 DLX5 NHP2 THOC7 MSTO1 ATP13A1 SIX4 HDC TMSB15B SLC41A3 IL40 TOX WDR62
CCNB3 TMEM204 RAP1GAP2 CLRN2 TMED4 TMED9 AASDHPPT PRMT7 JCAD COX5A MAST3 LXN GNAI2 CWF19L2 PTP4A2 METTL1 LEMD3 ZNF518B ENC1 SGMS2 VMA12 CFDP1 HOOK3 RNF214 KNTC1
CKAP4 DOK4 SLC9D1 SMPD1 IRAK1 ESYT2 TMEM18 F3 ECHS1 MED6 MYO9B VPS8 ACYP1 MAGEB17 INTS1 PLEKHA1 C1orf94 XAF1 PDK1 BCL7B KIAA1958 FAM222A GATA6 PKP1 STEAP2
NR1D2 ZNF667 PPA2 ABCC9 RSF1 PLCD1 POU2F1 NBEA VWA3A CFAP53 STS PLD5 CYREN GAD2 MAGEA11 PPP3CC SRSF7 FAM13A RBM14-RBM4 GALP NME1 BCAT1 LBH RPL30 AFG3L2
WNT10A HIPK1 SMYD3 KIF9 MORN5 C10orf95 KLC3 IGBP1 ANKRD34C SHLD1 LONP1 PIR PRKAR2A LDHAL6A MPHOSPH9 LAMB4 MZF1 RASGRP4 ASH2L ZC3H4 NBN ZNF268 CLIP2 VPS4A CBX5
MAP1S ARL14 IDH3B NOMO1 DFFB SNU13 USP32 CIDEB DRG1 ICA1L SLC9A2 GTSF1 SAPCD2 EIF2S3 EPHX4 ITPRIPL1 KCNJ4 TRERF1 TTC8 RFC4 NPHS1 CT83 PDHA1 THADA FAM199X
TPRG1 TREM2 PSMD10 GGN NUP188 BNIP1 HPN SLAMF6 GTF2E1 C22orf15 DHX58 FAM163A CALR NOTUM AKT1 SMARCE1 NOTCH1 ARMC9 TGFB1I1 FHIP1B HIP1 LARP1 GMPR MTPN CSDE1
UQCC6 GOLPH3 GRK2 WDR77 ESD RPLP0 TFDP2 CLTA EXOC3L1 SECISBP2L PRKCD ELP3 KIAA0586 SGSH ANKRD12 SNX21 SETD9 SNX4 TMEM87A ZBTB21 TRPV1 SHPK BEX3 NEURL1B OR6B1
RFX3 CDKL3 HLA-E KTI12 THEM6 SNX2 ACTR3B CXCL12 MRPS15 SCLY DTYMK GRM1 ATF3 EIF3K NAA25 CARD14 SYK SNX18 PLTP OR51M1 REEP5 AADAT MSH6 FOXP2 DHRS12
SP110 ZC3H7A CEP192 SERPINF1 ZNF81 AOC1 TM2D2 DCTD MTBP NSF TXN B2M LARP4 IGF2R NEUROD4 PIGG PSMF1 DEPDC1 SMARCAL1 FAM231A PRAM1 FAM231C LMO7 BAD IPO7
TMX1 GPR62 DNAJB9 MARCHF2 MBIP PRDX5 RUVBL2 RNF126 GLO1 PHF21A GUK1 FRMD6 COL25A1 VSTM5 WDR3 TXN2 NELFB KCNN3 CDV3 GPRASP2 GCK CTAGE1 PGK2 UBQLN2 NHERF1
NACC2 MAX LINC01600 LINC01164 OPRK1 IGF1R SIRT1 APOOL SUOX CAMLG SAXO6 HACL1 TMEM106C ACTMAP ZSCAN21 ADAM23 UBAP2L CDC7 TYW1 HCFC2 RBM25 REXO1L1P ANK3 ZNF211 BAG4
RNF170 KDM6A FKBP2 FTH1 FTMT CNTF APOBEC3C ZBTB44 SLC9C2 KLHL29 FAM120AOS GMNC ZDHHC7 PKP3 TRIML2 VAC14 CASP7 UBE2H LRCH1 LOC102724825 EIF2AK1 MAGED2 PTK2B ANKRD7 TMEM108
PRTN3 EIF3G OR1S1 OR1S2 BBX FJX1 DDX10 LAMP5 CHM SF3B2 PPP1CA KIAA0319L CIMAP3 SCN3A RETREG2 IGSF11 SH3RF2 MAFF OR5A2 GPR108 EIF4A3 FZD8 GJA1 ALDH7A1 RBM12B
PABIR3 SCARF2 CACNA1B MX2 RAB14 SLC5A11 PEA15 PRKRIP1 PDPK1 CD86 ARFGAP1 STAM SMCHD1 SNORC KMT5C CEP295NL CSRP1 CSRP2 GJA10 PDIA5 RP2 TRAF6 YJU2B ATP1A1 STX5
TLN1 PGRMC1 LRWD1 KRT9 NANP JMJD4 EPS15 MBLAC2 ASPHD1 PHLDB2 MAN2B1 CAPN12 LIPK EPHX2 SH3BP4 DCUN1D2 PRICKLE3 SOS2 LRRC7 CRACD NIT1 MRPS2 CDKL4 DIABLO TMEM248
OXA1L PGAM5 TMPO MAN1A2 DERL2 MAD2L1 CHAMP1 STIP1 EIF5A BTG3 SF3B3 PAK1 DLL3 PCNA ATP5IF1 LPCAT4 TP53I11 FBXL20 FANCG TGFBR3 NUP62CL MIRLET7BHG SRFBP1 RBBP6 CACHD1
MMP3 PRDX3 SYTL4 ARID4B OR13D1 DNAL4 SPINK6 COLGALT2 LOC101929829 ZFPM1 RAB5B ADGRG7 ECE2 KCTD6 GALNT7 TBCB SPTAN1 PDE1C EFCC1 ELK4 ZBTB17 RPL13 OR4X2 GRIK3 MGST1
CARS1 DMRT2 MTG2 SH3YL1 SNX7 SIGIRR BAK1 SAT2 C15orf32 C14orf93 ZMYM2 RHBDL2 TJP2 GOLM1 ZNF358 CAMK4 RBM28 CSMD3 LENEP ABL2 PPP4R2 NFATC2 MSX2 CD244 CADM1
AIFM1 PABIR2 ETV4 WASF3 UBC TMEM71 PUS3 ABCB7 FAM81A NTN1 RBL2 TBC1D13 NCSTN NEU1 C19orf18 GAR1 TMEM138 FAM107B SLC25A36 SIX2 KIF2A ACBD5 STRIP2 LOC102723702 JADE3
IGFBP3 ELK1 OSBPL8 RECQL4 VSIG2 UNC13B LOC101060835 ELL3 CISH RELB GPC5 TMPPE ENDOG LZTS2 OR2K2 ARHGEF39 SPRY4 EIF3L ADAM8 USP14 LRMDA LCNL1 ALB SHANK1 MIEF2
HOXA1 TMEM268 SULF2 CCDC9 TMED3 SUPT16H KAZALD1 MPPE1 CYP26B1 RPL18A WDR33 ZNF572 RXFP3 AOPEP PROKR2 SMG7 CEMP1 LIX1 STAT4 CCRL2 LCOR RO60 NFKB2 CDR2L PPP1R14B
MYEOV GSG1L CHAC1 OR51Q1 MRPS14 TXLNG NPY1R TBK1 EIF3F ITPR3 NLRP5 EFCAB12 IFNB1 C17orf75 AQP3 BTBD10 BAIAP2L2 LOC81691 TMEM255B PDE6D YARS1 LILRB5 ACSM4 CEP97 SLC25A13
PILRB RPS9 GUSB OTOP2 VMA22 ZNF529 CCDC170 HSPA2 TNFRSF1A TMPRSS11F RBM27 CCNJL CDH1 THOP1 VNN3P VRK1 C11orf86 AKR1C3 RPL10 PSME4 MSL3 SCRIB CNN3 TULP4 PHF19
NOL4L CMTM6 CRYZ SEMA3E BSPH1 MOSPD2 ID4 SAP30 ZNF576 COL24A1 MUC1 GLMN THEM4 METTL24 CDC34 ALDH1A3 DLGAP4 RSPO3 SPMIP8 RIF1 EEF1E1 CNTN6 IL7R RABEPK KMT2D
RARS1 ZNF19 MRPL13 TUBB4B IFIT3 OTP LMNB2 SYNGR2 BMS1 TOPORS NME8 ZNF547 CDAN1 CDIN1 PLCXD2 LYSMD2 ACOT2 ACOT1 GALNT6 KLK13 TBC1D1 TST PROZ SPTBN1 WRAP53
FURIN C10orf88 FOXN3 CERS6 FUCA1 L1TD1 ARGLU1 GEMIN2 SS18L2 MPC2 OMA1 PTTG1IP ATP6V1C1 SMOX BCR CHORDC1 CAPZB METTL18 SORCS3 DR1 PDCD5 SCN3B ACSF2 ACLY TSPAN6
GJD2 DYNC2I1 DDAH2 ST3GAL2 CENPM APEH KIAA1549L C5orf24 PSMD9 NFKBIE UMPS BORCS7 PCYT1B GPR152 NAGPA DSE ATP5PF UFL1 STAT3 MBD1 PIK3CB CFAP221 AP1AR GABRR2 SEMA3G
HTATIP2 CNOT12 MAPK13 ATP6V0D1 CHMP1A CMSS1 SYNC DDTL FKTN SEPTIN8 POLE3 OAS2 SS18 LMAN1 CCDC91 EPB41L1 METAP1 NXPE3 ABHD4 DHX57 HDGFL3 C18orf54 CLDN5 MAPKAPK5 PTGDS
CDK12 TRUB1 REV3L ZFP91 VEGFD FKBP7 RAB41 WEE1 LGI1 NAAA SLC5A5 TRMO WDR86 ARHGAP31 TAAR1 HLA-DPB1 ADPRH RORA PCOLCE SPART BCL10 GCSAM KLK14 RPP30 SPG21
FTSJ3 RNF8 RECQL KATNBL1 CFAP141 TBC1D2 MIR9-1HG ABRACL OAS1 ATF5 TRAPPC8 MKS1 TPBG SF3B6 SPDYE4 PTCD3 OPALIN HPS6 BACE2 RB1CC1 ZNF782 MKNK2 KCNA2 NECAP2 SRSF9
PHTF2 TXNDC12 P2RX3 WDR19 GNRH1 ATF6 CMC4 B4GALT2 TLR3 DPH2 LYG2 ADD3 MICOS13 BIVM-ERCC5 UQCRQ SVOP CCSER2 AZI2 DNAJC19 GSC2 TMEM260 TNFSF14 CCNI2 MFSD12 IGSF1
TRIM61 WDFY3 FBXL13 PDE4DIP WEE2 TWF1 HCAR3 HCAR2 HMGCS1 ITGA6 PSMA3 H1-5 CLEC4E ZNF75A HROB MRPL17 SEMA4C BRINP3 SUMF2 NSUN3 KIAA1217 RIPK1 PPP4C GLOD4 ACVR2B
MPRIP AARS1 SLC39A6 IL25 ASB6 SCTR MIEN1 FIRRM IFITM5 ENY2 MYH10 COL13A1 IL15 MARVELD2 LOC100129603 SLC24A3 CYTH1 GLRA1 TIMM10 NAB2 CLMP RABL2B DNAJB1 KIF21A HS6ST3
KCNA10 USP6 RILP SEPTIN6 SEPTIN11 HOOK2 PRR32 ESF1 FAM185A GJB5 PTPN2 ADGRG3 ASB8 ADPRM MAP3K1 FNBP4 ZNF286B PCDHA2 RGS16 CRTAM HS2ST1 IL33R DGLUCY TRMT1L MRPS5
PDE4B LIN28A ARHGEF3 ARSB CILP2 SH2D4B CA11 WT1 IL1RAP CDS2 SEMA3F FOSL2 LOC102724615 RBKS JAML MANEA ZNF185 TNFRSF11B NAGK DAP SLC27A2 ARHGAP1 TERF2IP PCMTD2 MS4A8
CD151 THAP7 ABCF2 FIP1L1 B3GAT3 REX1BD EPHB3 TEKT1 HOXA10 TJP3 CCDC144A NAALAD2 RCOR1 C3orf52 ZNF574 PAPOLA PGLYRP4 ZNF44 ATAD2 DCTN6 GAPVD1 CCDC106 SPG11 TNFRSF14 MRTO4
MYO1B PAG1 CLPTM1L SLAMF9 CIART ACAA2 RABL2A PCCA GTF2H3 FAM9A BOD1 BOD1L2 ACCS DGUOK B4GALNT2 SPSB2 NOP2 TENT4A CMTM1 ZNF550 ATP2B3 JRKL NEUROG2 RSPO2 PDXDC1
PRPF4 POMT2 RNF7 PFDN5 OSGEP WDR24 RAB22A TSEN15 BCAM TM2D1 USP21 IMPACT NAT8 HYAL1 PLS3 ZC3H7B CPED1 CGN SYT14 SLCO5A1 PDCD10 CD300E SYT15 FRMD3 KLHL26
B9D1 ENO1 PKIA CASP8 IST1 KCND2 UGGT2 RRM2B LAMP2 SUPT4H1 TREX2 VTA1 ZNFX1 ALCAM BROX MAF1 CCDC85C RASA2 REDIC1 MAP3K20 ARFIP2 EID2B EP300 TASOR PPM1N
GALNT12 NRROS MSN SPTBN2 NOM1 PPP3CA PIGX PEAR1 RHOBTB3 LTK FAM114A2 UAP1L1 ZSCAN32 POFUT1 PTS JUP SLC6A6 TEX13B UBXN10 VPS18 NXNL1 CENPE PRSS48 SHROOM3 CLDN3
PLAU DMAP1 C1orf21 MCRS1 TSC22D4 BTN3A1 CCDC158 POMK ERCC6L2 CCDC28B MAPK11 TMEM237 SH3BGRL CISD2 EPN3 GSTK1 PCDH11X ARHGAP44 ZNF682 PRICKLE2 UBAC2 GDPD2 OR51E1 TSPAN31 GNB1
GNB3 GNB2 HIVEP2 RALB BHLHE40 DBNDD1 GJB2 WDR89 NAP1L1 RGS6 KCNE5 ADGRE5 COPZ2 GAPDH CRIP3 VCL PSMD8 FLACC1 ABHD3 NAT10 LHX6 CD200

Set: skeletal muscle
A usually voluntary muscle made up of elongated, multinucleated, transversely striated muscle fibers, having principally bony attachments. (BRENDA Tissue and Enzyme Source Ontology, BTO_0001103)
